Disease: hypotrichosis 6
Species: Rattus norvegicus
Database: Alliance of Genome Resources disease annotations
Description: A hypotrichosis that has material basis in a autosomal recessive mutation of the DSG4 gene on chromosome 18q12.1.
Identifier: DOID:0110703
Synonyms: DSG4-RELATED CONDITION; HTL; HYPT6; LAH; LAH1; localized hypotrichosis, autosomal recessive
Parent terms: is a autosomal recessive disease; is a hypotrichosis
Evidence codes: IEA electronic annotation

Associated genes (1):
- Dsg4 (desmoglein 4): implicated via orthology, IEA based on DSG4 (Hsa), Dsg4 (Mmu)
